Organism: Homo sapiens
Source: miEAA, miRTarBase mature

microRNAs (15):
- hsa-miR-125b-5p
- hsa-miR-17-5p
- hsa-miR-185-5p
- hsa-miR-31-5p
- hsa-miR-3202
- hsa-miR-4306
- hsa-miR-4432
- hsa-miR-4487
- hsa-miR-4524a-3p
- hsa-miR-4533
- hsa-miR-4644
- hsa-miR-4768-3p
- hsa-miR-505-5p
- hsa-miR-6501-3p
- hsa-miR-665

microRNA set: TMEM9
